# copz2

Organism: Homo sapiens
Source: Harmonizome dataset GeneRIF Biological Term Annotations
Set type: biological term
Association: gene-biological term associations from literature-supported statements describing functions of genes
Measurement: association by literature curation

coatomer protein complex, subunit zeta 2. This gene encodes a member of the adaptor complexes small subunit family. The encoded protein is a subunit of the coatomer protein complex, a seven-subunit complex that functions in the formation of COPI-type, non-clathrin-coated vesicles. COPI vesicles function in the retrograde Golgi-to-ER transport of dilysine-tagged proteins. [provided by RefSeq, Feb 2014] (NCBI Entrez Gene Database, 51226)

Genes (2):
COPZ1, COPZ2
